Organism: Pseudomonas aeruginosa PAO1
Source: Gene Ontology annotations
Aspect: molecular function
Evidence codes: IBA biological aspect of ancestor; IEA electronic annotation

Genes annotated directly (1):
- ribE: enables, IEA; IBA

GO term: 6,7-dimethyl-8-ribityllumazine synthase activity
Catalysis of the reaction: 3,4-dihydroxy-2-butanone-4-phosphate + 5-amino-6-ribitylamino-2,4(1H,3H)-pyrimidinedione = 6,7-dimethyl-8-ribityllumazine + phosphate.
Identifier: GO:0000906
Parent terms: is a transferase activity, transferring alkyl or aryl (other than methyl) groups
